commitment of neuronal cell to specific neuron type in forebrain
Homo sapiens, miEAA, miRPathDB GO Biological process mature

microRNAs (1):
hsa-miR-203a-3p
